GO term: wybutosine biosynthetic process
Species: Homo sapiens
Database: Gene Ontology annotations
Description: The chemical reactions and pathways resulting in the formation of wybutosine, 3H-imidazo[1,2-alpha]purine-7-butanoic acid, 4,9-dihydro- alpha-[(methoxycarbonyl)amino]- 4,6-dimethyl-9-oxo- 3-beta-D-ribofuranosyl methyl ester, a modified nucleoside found in some tRNA molecules.
Identifier: GO:0031591
Synonyms: yW biosynthesis; yW biosynthetic process
Parent terms: is a tRNA modification; is a glycosyl compound biosynthetic process
Aspect: biological process
Evidence codes: IBA biological aspect of ancestor; IDA direct assay

Genes annotated directly (1):
- TYW5 (tRNA-yW synthesizing protein 5): involved in, IDA PMID:20739293; IDA PMID:20972222; IBA

Genes annotated directly: involved in, IBA (5):
- TYW1B (tRNA-yW synthesizing protein 1 homolog B)
- LCMT2 (leucine carboxyl methyltransferase 2)
- TYW3 (tRNA-yW synthesizing protein 3 homolog)
- TYW1 (tRNA-yW synthesizing protein 1 homolog)
- TYW2 (tRNA wybutosine-synthesizing protein 2)
